Dapp
Caenorhabditis elegans, Alliance of Genome Resources curated wild-type expression

embryonic cell

Identifier: WBbt:0005870
Parent terms: is a embryonic cell

Genes expressed here (3):
- fkh-2 (Forkhead box protein fkh-2): (Nematoda Life Stage, in situ reporter) PMID:11044397
- pal-1 (Homeobox protein pal-1): (Nematoda Life Stage, immunohistochemistry) PMID:11133155
- pes-1 (Forkhead box protein pes-1): (Nematoda Life Stage, in situ reporter) PMID:8162851
